Organism: Homo sapiens
Source: Enrichr library Rare Diseases AutoRIF Gene Lists
Set type: genes associated with a disease
Resource: https://amp.pharm.mssm.edu/geneshot/

Genes (100):
GPR37, MAP3K4, DNAJB2, RAN, HRAS, DNAJC13, SLC22A1, TMEM230, CALU, CHCHD2, SLC22A2, GYS2, CFL1, GCH1, LMX1A, BECN1, COMT, SYT11, OPA1, TOR1A, PARK7, PRKN, STUB1, GHITM, FBXO7,
SNCAIP, MYC, IGF2R, PINK1, CDK5, RB1CC1, HDAC4, BRCA1, PRC1, DNAJB8, LPA, TANK, CREB1, SYNJ1, DNAJC6, HTT, UCHL1, INS, SLC18A2, GBA1, ARIH1, TBK1, PLA2G6, COIL, DNAJB6,
VPS35, PTPN5, DNAJA1, FUBP1, HPD, PIK3C3, SNCA, SPG11, UBE2L3, RB1, RANBP2, CALCOCO2, SOD2, PLG, WIPI2, NBR1, GLB1, CASP3, RIC3, SKP1, UBB, RING1, OPTN, WWOX, SUMO1,
TFEB, LRRK2, RAB39B, SQSTM1, ATP13A2, BRCA2, CASK, USP12, AVEN, SLC22A3, PACRG, ATXN2, PGM1, FHIT, VPS13C, CIC, GABARAP, LIMK1, PODXL, FOS, VAMP2, PTRHD1, UBE3A, PTEN, MTOR

Gene list: Parkinson disease juvenile autosomal recessive
